# GATA1 (AT3G24050)

Organism: Arabidopsis thaliana
Source: AGRIS AtRegNet

DAP-seq targets, PMID 27203113 (934):
AAE2, ABCA5, ABCB17, ABCC14, ABCF1, ABCG26, ABCI19, ACO2, ACP1, ACR1, ACT1, ACT7, ADG1, ADNT1, ADS1, AGL67, AGL77, AGL93, AGO2, AGP20, AGP23, AGT3, AIG2, AK-HSDH II, ALDH3F1,
ALPHA DOX2, ANAC087, ANK, ANNAT1, AOP2, AOP3, ARA1, ARC5, ARF14, ARI11, ARO1, ARP, ARPC3, ASL9, AT1G01800, AT1G04290, AT1G04540, AT1G04680, AT1G07450, AT1G09060, AT1G09390, AT1G10380, AT1G10650, AT1G11145, AT1G11270,
AT1G11950, AT1G12244, AT1G12380, AT1G12663, AT1G12720, AT1G12810, AT1G13000, AT1G15415, AT1G15830, AT1G16210, AT1G17430, AT1G18720, AT1G18810, AT1G18960, AT1G19900, AT1G20290, AT1G20735, AT1G20795, AT1G21160, AT1G21200, AT1G21975, AT1G22110, AT1G22460, AT1G22910, AT1G23160,
AT1G23230, AT1G23390, AT1G25300, AT1G25422, AT1G26090, AT1G26460, AT1G27290, AT1G28000, AT1G28120, AT1G29730, AT1G29790, AT1G30475, AT1G30930, AT1G31510, AT1G32660, AT1G33080, AT1G33900, AT1G35270, AT1G35370, AT1G35400, AT1G35610, AT1G35770, AT1G36070, AT1G36330, AT1G41860,
AT1G42460, AT1G43195, AT1G43730, AT1G44940, AT1G44990, AT1G47650, AT1G47920, AT1G48120, AT1G48200, AT1G48745, AT1G49470, AT1G49920, AT1G50760, AT1G51310, AT1G51370, AT1G52050, AT1G52100, AT1G52210, AT1G54310, AT1G54520, AT1G54870, AT1G54890, AT1G55390, AT1G55440, AT1G56140,
AT1G56300, AT1G56345, AT1G59950, AT1G60990, AT1G61840, AT1G61900, AT1G61920, AT1G62520, AT1G62760, AT1G63540, AT1G66290, AT1G66650, AT1G66810, AT1G67760, AT1G68140, AT1G68470, AT1G69350, AT1G70160, AT1G70420, AT1G70770, AT1G71866, AT1G72430, AT1G72660, AT1G72860, AT1G73170,
AT1G73770, AT1G74330, AT1G74770, AT1G74830, AT1G75230, AT1G75670, AT1G75810, AT1G75900, AT1G76000, AT1G76240, AT1G77330, AT1G78230, AT1G78260, AT1G78860, AT1G78915, AT1G79420, AT1G79915, AT1G80280, AT1G80400, AT2G01008, AT2G01010, AT2G01020, AT2G01023, AT2G02026, AT2G02190,
AT2G03000, AT2G03230, AT2G03420, AT2G03910, AT2G03955, AT2G04150, AT2G04500, AT2G04610, AT2G04820, AT2G04930, AT2G05660, AT2G06025, AT2G06830, AT2G06950, AT2G07030, AT2G07310, AT2G07390, AT2G07530, AT2G07550, AT2G07687, AT2G07711, AT2G07792, AT2G07806, AT2G07880, AT2G08986,
AT2G10014, AT2G10310, AT2G10450, AT2G10610, AT2G10614, AT2G10720, AT2G10950, AT2G10960, AT2G10970, AT2G10990, AT2G11005, AT2G11970, AT2G12025, AT2G12408, AT2G12860, AT2G13170, AT2G13272, AT2G13363, AT2G13740, AT2G13950, AT2G14245, AT2G14550, AT2G14590, AT2G15670, AT2G15800,
AT2G16586, AT2G16710, AT2G17170, AT2G17295, AT2G17960, AT2G18420, AT2G18910, AT2G19310, AT2G19610, AT2G20330, AT2G21010, AT2G21045, AT2G21840, AT2G22890, AT2G23210, AT2G24110, AT2G24230, AT2G24250, AT2G24320, AT2G25690, AT2G25740, AT2G25790, AT2G25964, AT2G26240, AT2G27130,
AT2G27940, AT2G28085, AT2G28270, AT2G29780, AT2G30615, AT2G31290, AT2G33140, AT2G33320, AT2G33847, AT2G34360, AT2G34835, AT2G37230, AT2G37820, AT2G38410, AT2G39000, AT2G40050, AT2G40240, AT2G40400, AT2G40720, AT2G41020, AT2G42040, AT2G42050, AT2G42100, AT2G43220, AT2G44380,
AT2G44500, AT2G44730, AT2G45530, AT2G46140, AT2G46630, AT2G46810, AT2G47390, AT2G48030, AT3G01260, AT3G01930, AT3G02010, AT3G03070, AT3G03400, AT3G03620, AT3G04320, AT3G06310, AT3G06778, AT3G07025, AT3G07140, AT3G07790, AT3G08680, AT3G09080, AT3G09570, AT3G09830, AT3G09850,
AT3G10986, AT3G11000, AT3G11530, AT3G11590, AT3G11930, AT3G13140, AT3G13610, AT3G14340, AT3G14520, AT3G16760, AT3G18020, AT3G18230, AT3G19460, AT3G19650, AT3G19780, AT3G19950, AT3G20350, AT3G20557, AT3G21380, AT3G22136, AT3G22210, AT3G22800, AT3G23470, AT3G23860, AT3G24670,
AT3G26370, AT3G26820, AT3G26890, AT3G27250, AT3G27809, AT3G28157, AT3G28330, AT3G28590, AT3G28630, AT3G28800, AT3G28865, AT3G28940, AT3G29095, AT3G29520, AT3G29560, AT3G29600, AT3G30416, AT3G30460, AT3G30620, AT3G30764, AT3G30836, AT3G30839, AT3G31023, AT3G31051, AT3G31945,
AT3G32150, AT3G32310, AT3G32902, AT3G33055, AT3G33058, AT3G33070, AT3G33106, AT3G41761, AT3G41762, AT3G41979, AT3G42150, AT3G42203, AT3G42252, AT3G42380, AT3G42600, AT3G42786, AT3G42794, AT3G42810, AT3G42900, AT3G43110, AT3G43307, AT3G43442, AT3G43740, AT3G43830, AT3G44140,
AT3G44215, AT3G44710, AT3G45095, AT3G45446, AT3G45460, AT3G46260, AT3G46380, AT3G46700, AT3G46800, AT3G46850, AT3G48185, AT3G48344, AT3G49800, AT3G50651, AT3G51120, AT3G52480, AT3G52527, AT3G53680, AT3G55470, AT3G55485, AT3G56408, AT3G56891, AT3G57540, AT3G58520, AT3G58820,
AT3G58980, AT3G59120, AT3G60790, AT3G61700, AT3G61980, AT3G62097, AT3G63095, AT3G63220, AT4G00590, AT4G00750, AT4G00990, AT4G01335, AT4G02200, AT4G03745, AT4G04140, AT4G04392, AT4G04525, AT4G04750, AT4G04925, AT4G04990, AT4G05091, AT4G05300, AT4G06479, AT4G06492, AT4G06495,
AT4G06496, AT4G06553, AT4G06694, AT4G06700, AT4G06702, AT4G07380, AT4G07583, AT4G07736, AT4G08032, AT4G08380, AT4G08406, AT4G08490, AT4G08765, AT4G08867, AT4G08910, AT4G09710, AT4G10260, AT4G10290, AT4G10820, AT4G11730, AT4G12432, AT4G12650, AT4G13270, AT4G14980, AT4G15061,
AT4G15160, AT4G15430, AT4G15450, AT4G15470, AT4G15545, AT4G15860, AT4G16650, AT4G16680, AT4G17085, AT4G17512, AT4G17713, AT4G18282, AT4G20190, AT4G20290, AT4G21890, AT4G21950, AT4G22580, AT4G22750, AT4G22770, AT4G24977, AT4G25150, AT4G25320, AT4G26910, AT4G26990, AT4G27885,
AT4G28480, AT4G30380, AT4G30460, AT4G31430, AT4G34600, AT4G34630, AT4G34660, AT4G35130, AT4G35160, AT4G35410, AT4G35655, AT4G36180, AT4G36197, AT4G37895, AT4G37950, AT4G38100, AT4G38490, AT4G39290, AT4G39560, AT4G40000, AT5G02021, AT5G02580, AT5G02640, AT5G03310, AT5G03330,
AT5G03445, AT5G03700, AT5G04310, AT5G06805, AT5G07020, AT5G07572, AT5G07650, AT5G07670, AT5G07740, AT5G08139, AT5G10340, AT5G11990, AT5G12190, AT5G12400, AT5G13140, AT5G14120, AT5G14290, AT5G14450, AT5G15110, AT5G16100, AT5G16280, AT5G16640, AT5G16700, AT5G18661, AT5G19165,
AT5G19900, AT5G20790, AT5G21940, AT5G22090, AT5G22355, AT5G22460, AT5G22794, AT5G22860, AT5G23170, AT5G23950, AT5G24050, AT5G24318, AT5G24830, AT5G25850, AT5G26010, AT5G26100, AT5G26260, AT5G26630, AT5G27967, AT5G28145, AT5G28210, AT5G28220, AT5G28250, AT5G28253, AT5G28288,
AT5G28469, AT5G28487, AT5G28580, AT5G28637, AT5G28692, AT5G28823, AT5G29550, AT5G29560, AT5G29624, AT5G30207, AT5G30721, AT5G31787, AT5G31804, AT5G31821, AT5G32690, AT5G33350, AT5G33432, AT5G34820, AT5G35066, AT5G35113, AT5G35555, AT5G35735, AT5G35965, AT5G36900, AT5G37145,
AT5G37430, AT5G37445, AT5G38620, AT5G38750, AT5G38975, AT5G39350, AT5G39450, AT5G40320, AT5G40500, AT5G41109, AT5G42280, AT5G43550, AT5G43570, AT5G43870, AT5G43920, AT5G44850, AT5G45190, AT5G45290, AT5G47740, AT5G48412, AT5G49250, AT5G49580, AT5G50115, AT5G50175, AT5G50410,
AT5G51300, AT5G51540, AT5G51790, AT5G51970, AT5G52530, AT5G52810, AT5G53440, AT5G53620, AT5G53940, AT5G53990, AT5G54030, AT5G54045, AT5G54450, AT5G54585, AT5G54620, AT5G54930, AT5G55505, AT5G55565, AT5G56120, AT5G57070, AT5G57391, AT5G57950, AT5G58340, AT5G58520, AT5G58820,
AT5G58830, AT5G59930, AT5G60260, AT5G61370, AT5G61660, AT5G61710, AT5G63040, AT5G63085, AT5G63130, AT5G63180, AT5G63350, AT5G63740, AT5G63952, AT5G64430, AT5G64640, AT5G65900, AT5G66770, AT5G67510, ATAN11, ATBETAFRUCT4, ATL3, ATL4H, ATL63, ATMAP65-6, ATP-PRT1,
ATTPS6, ATXR6, AXR4, B70, BASL, BBX8, BCAT4, BET9, BFN1, BGLU33, BIG, BNQ2, BPEp, BXL2, BXL3, bZIP52, bZIP58, bZIP68, CAD5, CAM6, CAS1, CDEF1, CDSP32, CEN2, CHX11,
CHX6B, CIPK19, CIPK25, CK1, CLC-D, CLE2, CLE9, CNGC16, COBL1, COPT1, CPK24, CRF3, CSLD1, CSLD6, CSP3, CUC2, CVP2, CYCD4;1, CYP702A7P, CYP705A13, CYP706A5, CYP708A2, CYP72A8, CYP76G1, CYP81D1,
CYP81H1, CYP96A14P, DLAH, DPL1, DRB2, DREB1A, EDA34, EIF2 ALPHA, EIL1, ELC-Like, EMB1135, EMB269, emb2734, EMB3136, ESE2, ETR2, EXO70F1, EXPA21, EXPA5, EXT4, EYE, FAH1, FBL17, FdC1, FED A,
FEI2, FH4, FIB2, FLA11, FLA18, FQR1, FTSH6, G1, GA1, GAF1, GATA15, GATL10, GER1, GLY2, GRP14, GRX480, GSL09, GSTT2, GT-1, GTE2, HAI1, HAI2, HB-7, HIPP27, HMA1,
HMGS, HOG1, HSC70-1, HSFB3, HST, HVA22J, HXK3, IAR4, iPGAM1, IQD19, IRT3, IRX15-L, ISA3, JAL34, JAZ6, KAK, KCR1, KMS1, KNAT1, LAC14, LAC2, LBD18, LCR23, LCR66, LHT2,
LHY, LIL3:1, LOG1, LOL2, LOV1, LpxK, LRP1, LST8-1, LTP12, LYM1, MAPKKK5, MBR1, MCM5, MED31, MEE23, MES4, MGL, MIPS2, MIR169a, MIR171c, MIR405a, MIZ1, MLO8, MMT, MOS7,
MPI7, MPK20, MRN1, MSS3, MTPB1, MUR3, MYB105, MYB116, MYB51, MYB73, MYB83, NAC069, NAC075, NAC099, NAC101, NCED6, NG1, NLM1, NQR, NRPB12, NSH3, NSP2, NUDT9, NUDX25, OCP3,
OPCL1, ORA59, ORP3B, OTP80, PAA1, PAP1, PAP10, PAP19, PAP85, PBC1, PCL1, PDLP6, PFK3, PFK7, PG2, PGR5, PHB, PHB7, PIRL7, PLDDELTA, PLP9, PMAT2, PME61, PMR6, PnsB5,
PP2CA, PR-1-LIKE, PRA1.B1, PRA1.C, PRF4, PRK, PRK5, PSK2, PTAC17, PTM, PUMP1, PUR2, PYK10, PyrD, QPT, RABE1b, RAC10, RALFL24, RALFL28, RALFL32, RALFL34, RALFL4, RAN3, RAP2.7, RAX2,
RBP47A, RD19, RECQ4A, RGL2, RGXT3, RHC2A, RIK, RKF3, RLP9, RMA2, ROPGEF1, ROXY2, RPB5C, RPP5, RPS5A, RRP41L, RTFL16, RWA2, SAB, SAM-2, SDG25, SDH1-2, SK1, SK32, SLD2,
SMAP2, SOB3, SRS6, ST4A, STN7, SULTR1;2, SYN1, TBL30, TCP16, THA1, TIC, TPPF, TPR8, TPS13, TRFL4, TRFL6, TUB5, U3B, UBP23, UGT84A1, ULT1, UMAMIT37, UMAMIT9, UREG, VCS,
WAG2, WIN1, WIP5, WRKY2, WRKY55, XRN2, XXT5, YUC4, ZF1
